catalytic activity
Aspergillus nidulans FGSC A4, Gene Ontology annotations

Catalysis of a biochemical reaction at physiological temperatures. In biologically catalyzed reactions, the reactants are known as substrates, and the catalysts are naturally occurring macromolecular substances known as enzymes. Enzymes possess specific binding sites for substrates, and are usually composed wholly or largely of protein, but RNA that has catalytic activity (ribozyme) is often also regarded as enzymatic.

Identifier: GO:0003824
Synonyms: enzyme activity
Parent terms: is a molecular_function
Child terms with annotated genes: cyclase activity (2); oxidoreductase activity (1080); transferase activity (1031); hydrolase activity (1347); lyase activity (219); isomerase activity (187); ligase activity (181); demethylase activity (13); peptidoglycan muralytic activity (4); catalytic activity, acting on a protein (615); catalytic activity, acting on a nucleic acid (396); deacylase activity (37); non-ribosomal peptide synthetase activity (2)
Aspect: molecular function
Further genes annotated only to more specific terms: 3578
Evidence codes: IBA biological aspect of ancestor; IEA electronic annotation; IMP mutant phenotype

Genes annotated directly (2):
- ANIA_00206 (lysophospholipid acyltransferase family protein): enables, IBA
- tdiE: enables, IMP (part of terrequinone A biosynthetic process; has output terrequinone A) PMID:17704773

Genes annotated directly: enables, IEA (272):
aarA abfC acuD acuE acvA ade13 agl8 alkA AN10230 AN2815 AN9400 AN9486 ANIA_00009 ANIA_00016 ANIA_00022 ANIA_00027 ANIA_00058 ANIA_00080 ANIA_00124 ANIA_00180 ANIA_00385 ANIA_00502 ANIA_00591 ANIA_00649 ANIA_00687
ANIA_00764 ANIA_00788 ANIA_00793 ANIA_00828 ANIA_00840 ANIA_00947 ANIA_01071 ANIA_01100 ANIA_01193 ANIA_01357 ANIA_01474 ANIA_01479 ANIA_01580 ANIA_01623 ANIA_01642 ANIA_01694 ANIA_01745 ANIA_01767 ANIA_01809 ANIA_01993 ANIA_02002 ANIA_02121 ANIA_02139 ANIA_02261 ANIA_02294
ANIA_02295 ANIA_02436 ANIA_02525 ANIA_02564 ANIA_02586 ANIA_02637 ANIA_02661 ANIA_02712 ANIA_02720 ANIA_02724 ANIA_02777 ANIA_02795 ANIA_02800 ANIA_02914 ANIA_02930 ANIA_02998 ANIA_03017 ANIA_03035 ANIA_03059 ANIA_03150 ANIA_03283 ANIA_03308 ANIA_03309 ANIA_03343 ANIA_03355
ANIA_03388 ANIA_03402 ANIA_03488 ANIA_03495 ANIA_03496 ANIA_03544 ANIA_03547 ANIA_03577 ANIA_03626 ANIA_03629 ANIA_03701 ANIA_03708 ANIA_03747 ANIA_03805 ANIA_03846 ANIA_03881 ANIA_03895 ANIA_03896 ANIA_03897 ANIA_03927 ANIA_03942 ANIA_03972 ANIA_04011 ANIA_04057 ANIA_04151
ANIA_04203 ANIA_04230 ANIA_04303 ANIA_04305 ANIA_04323 ANIA_04345 ANIA_04348 ANIA_04405 ANIA_04462 ANIA_04507 ANIA_04532 ANIA_04587 ANIA_04736 ANIA_04792 ANIA_04956 ANIA_05031 ANIA_05054 ANIA_05144 ANIA_05183 ANIA_05193 ANIA_05216 ANIA_05262 ANIA_05273 ANIA_05295 ANIA_05328
ANIA_05380 ANIA_05544 ANIA_05591 ANIA_05652 ANIA_05782 ANIA_05842 ANIA_05852 ANIA_05957 ANIA_06035 ANIA_06040 ANIA_06075 ANIA_06151 ANIA_06189 ANIA_06324 ANIA_06363 ANIA_06470 ANIA_06490 ANIA_06499 ANIA_06585 ANIA_06643 ANIA_06654 ANIA_06682 ANIA_06707 ANIA_06717 ANIA_06729
ANIA_06798 ANIA_06812 ANIA_06844 ANIA_06882 ANIA_06962 ANIA_07000 ANIA_07010 ANIA_07044 ANIA_07064 ANIA_07068 ANIA_07095 ANIA_07161 ANIA_07163 ANIA_07233 ANIA_07237 ANIA_07292 ANIA_07358 ANIA_07363 ANIA_07367 ANIA_07611 ANIA_07762 ANIA_07876 ANIA_07878 ANIA_07884 ANIA_07946
ANIA_07978 ANIA_08019 ANIA_08028 ANIA_08108 ANIA_08115 ANIA_08238 ANIA_08317 ANIA_08323 ANIA_08396 ANIA_08457 ANIA_08504 ANIA_08511 ANIA_08542 ANIA_08545 ANIA_08564 ANIA_08566 ANIA_08611 ANIA_08639 ANIA_08648 ANIA_08707 ANIA_08709 ANIA_08779 ANIA_08899 ANIA_08969 ANIA_08998
ANIA_09031 ANIA_09066 ANIA_09131 ANIA_09156 ANIA_09244 ANIA_09291 ANIA_09307 ANIA_09324 ANIA_09363 ANIA_09369 ANIA_09425 ANIA_09426 ANIA_09522 ANIA_10214 ANIA_10274 ANIA_10443 ANIA_10476 ANIA_10503 ANIA_10533 ANIA_10612 ANIA_10699 ANIA_10746 ANIA_10764 ANIA_10797 ANIA_10808
ANIA_10824 ANIA_10840 ANIA_10844 ANIA_10868 ANIA_10978 ANIA_10991 ANIA_11045 ANIA_11114 ANIA_11238 ANIA_11626 apdA aromA asqK be1 ccr4 cdc43 easA echA fahA fen1 fluG glnA hcsA hsp88 hxB
ilv3 ilv3B ilv3C ivoA maiA mclA mpdA nempA nlsA orlA pdcA pgxB pld2 pld3 pldA riboB sA sidC sidD sidH tpsA treA
